abdominal 7 basiconical sensillum dbd
Drosophila melanogaster, FlyBase phenotype annotations (phenotypic class, or the anatomical structure affected)

Genes whose perturbation gives this phenotype (1):
- spdo (sanpodo): spdo<K433> PMID:9550717; spdo<G104> PMID:9550717
